Silver-Russell syndrome
Mus musculus, Rat Genome Database disease ontology annotations

A physical disorder that is characterized by severe intrauterine growth retardation, poor postnatal growth, craniofacial features such as a triangular shaped face and a broad forehead, body asymmetry, and a variety of minor malformations.

Identifier: DOID:14681
Synonyms: RSS; Silver Russell dwarfism; SRS
Parent terms: is a chromosomal disease; is a physical disorder; is a syndrome; is a Multiple Abnormalities; is a Dwarfism; is a Craniofacial Abnormalities
Child terms with annotated genes: Silver-Russell Syndrome 3 (1); Silver-Russell Syndrome 4 (1); Silver-Russell Syndrome 1 (2); Silver-Russell Syndrome 5 (1)
Evidence codes: IAGP association of genotype and phenotype; ISO sequence orthology

Genes annotated directly (9):
- Cdkn1c (cyclin dependent kinase inhibitor 1C): ISO from ClinVar PMID:24065356
- Cux2 (cut-like homeobox 2): ISO from ClinVar
- Flywch1 (FLYWCH-type zinc finger 1): ISO from ClinVar PMID:25741868
- Foxp2 (forkhead box P2): ISO from CTD PMID:17033973
- H19 (H19, imprinted maternally expressed transcript): ISO from CTD PMID:19066168
- Hmga2 (high mobility group AT-hook 2): IAGP from MouseDO
- Igf2 (insulin-like growth factor 2): ISO from CTD PMID:19066168
- Npc1 (NPC intracellular cholesterol transporter 1): ISO from ClinVar PMID:28492532
- Plag1 (pleiomorphic adenoma gene 1): ISO from ClinVar PMID:25741868

Further genes annotated to more specific terms (1):
- Dlk1 (delta like non-canonical Notch ligand 1)
